Organism: Sus scrofa
Source: Gene Ontology annotations
Aspect: cellular component
Evidence codes: IEA electronic annotation

Genes annotated directly (3):
- MMP14 (matrix metallopeptidase 14): located in, IEA
- CARMIL1 (capping protein regulator and myosin 1 linker 1): located in, IEA
- ANKFY1 (ankyrin repeat and FYVE domain containing 1): located in, IEA

GO term: macropinosome
A membrane-bounded, uncoated intracellular vesicle formed by the process of macropinocytosis.
Identifier: GO:0044354
Parent terms: is a pinosome
